Organism: Homo sapiens
Source: Harmonizome dataset Tabula Sapiens Gene-Cell Associations
Set type: cell type
Association: gene-cell type associations by differential expression of gene across cell types
Measurement: gene expression by RNA-seq

Genes (100):
- JSRP1 (junctional sarcoplasmic reticulum protein 1)
- ERN1 (endoplasmic reticulum to nucleus signaling 1)
- MT1B (metallothionein 1B)
- PMCH (pro-melanin concentrating hormone)
- TMEM140 (transmembrane protein 140)
- DNAAF1 (dynein axonemal assembly factor 1)
- HERPUD1 (homocysteine inducible ER protein with ubiquitin like domain 1)
- SPAG4 (sperm associated antigen 4)
- ATF5 (activating transcription factor 5)
- TNFRSF18 (TNF receptor superfamily member 18)
- DERL3 (derlin 3)
- KCNK9 (potassium two pore domain channel subfamily K member 9)
- ASNS (asparagine synthetase (glutamine-hydrolyzing))
- SSR4 (signal sequence receptor subunit 4)
- SLAMF7 (SLAM family member 7)
- IGLL5 (immunoglobulin lambda like polypeptide 5)
- SLC3A2 (solute carrier family 3 member 2)
- MEI1 (meiotic double-stranded break formation protein 1)
- CENPM (centromere protein M)
- IZUMO4 (IZUMO family member 4)
- GZMB (granzyme B)
- P4HA1 (prolyl 4-hydroxylase subunit alpha 1)
- RAB33A (RAB33A, member RAS oncogene family)
- ADM2 (adrenomedullin 2)
- RAB39B (RAB39B, member RAS oncogene family)
- DNAJB9 (DnaJ heat shock protein family (Hsp40) member B9)
- SLAMF1 (signaling lymphocytic activation molecule family member 1)
- FICD (FIC domain protein adenylyltransferase)
- DENND6B (DENN domain containing 6B)
- GNG7 (G protein subunit gamma 7)
- ST6GALNAC4 (ST6 N-acetylgalactosaminide alpha-2,6-sialyltransferase 4)
- KCNK12 (potassium two pore domain channel subfamily K member 12)
- TRIB3 (tribbles pseudokinase 3)
- BEX5 (brain expressed X-linked 5)
- FKBP11 (FKBP prolyl isomerase 11)
- KISS1R (KISS1 receptor)
- TGFBR3L (transforming growth factor beta receptor 3 like)
- SLC2A5 (solute carrier family 2 member 5)
- ANKRD28 (ankyrin repeat domain 28)
- JCHAIN (joining chain of multimeric IgA and IgM)
- DDIT4 (DNA damage inducible transcript 4)
- ZNF215 (zinc finger protein 215)
- DCC (DCC netrin 1 receptor)
- CYTIP (cytohesin 1 interacting protein)
- ISG20 (interferon stimulated exonuclease gene 20)
- CASP10 (caspase 10)
- PRR5 (proline rich 5)
- IL5RA (interleukin 5 receptor subunit alpha)
- FAAH2 (fatty acid amide hydrolase 2)
- ETV7 (ETS variant transcription factor 7)
- LMF1 (lipase maturation factor 1)
- TP53INP1 (tumor protein p53 inducible nuclear protein 1)
- MANF (mesencephalic astrocyte derived neurotrophic factor)
- SRPRB (SRP receptor subunit beta)
- TXNDC15 (thioredoxin domain containing 15)
- MAP1LC3B (microtubule associated protein 1 light chain 3 beta)
- OTUD7A (OTU deubiquitinase 7A)
- PRDX4 (peroxiredoxin 4)
- GALNT2 (polypeptide N-acetylgalactosaminyltransferase 2)
- NLRP11 (NLR family pyrin domain containing 11)
- HSPA13 (heat shock protein family A (Hsp70) member 13)
- SEC11C (SEC11 homolog C, signal peptidase complex subunit)
- SSR3 (signal sequence receptor subunit 3)
- TBCEL (tubulin folding cofactor E like)
- MAP3K9 (mitogen-activated protein kinase kinase kinase 9)
- UBE2QL1 (ubiquitin conjugating enzyme E2 QL1)
- GMPPB (GDP-mannose pyrophosphorylase B)
- DRC9 (dynein regulatory complex subunit 9)
- RELB (RELB proto-oncogene, NF-kB subunit)
- FAM3C (FAM3 metabolism regulating signaling molecule C)
- TMEM70 (transmembrane protein 70)
- PGLYRP2 (peptidoglycan recognition protein 2)
- PIM2 (Pim-2 proto-oncogene, serine/threonine kinase)
- GTSF1 (gametocyte specific factor 1)
- IFNLR1 (interferon lambda receptor 1)
- CHAC1 (ChaC glutathione specific gamma-glutamylcyclotransferase 1)
- CREB3L2 (cAMP responsive element binding protein 3 like 2)
- INSIG2 (insulin induced gene 2)
- BIRC3 (baculoviral IAP repeat containing 3)
- PELI1 (pellino E3 ubiquitin protein ligase 1)
- SEL1L (SEL1L adaptor subunit of SYVN1 ubiquitin ligase)
- EIF2AK3 (eukaryotic translation initiation factor 2 alpha kinase 3)
- AMPD1 (adenosine monophosphate deaminase 1)
- POU2AF1 (POU class 2 homeobox associating factor 1)
- RASGRP3 (RAS guanyl releasing protein 3)
- USP48 (ubiquitin specific peptidase 48)
- NUGGC (nuclear GTPase, germinal center associated)
- SLC7A5 (solute carrier family 7 member 5)
- OBP2A (odorant binding protein 2A)
- MTHFD2 (methylenetetrahydrofolate dehydrogenase (NADP+ dependent) 2, methenyltetrahydrofolate cyclohydrolase)
- PAIP2B (poly(A) binding protein interacting protein 2B)
- CFAP54 (cilia and flagella associated protein 54)
- DNAJC1 (DnaJ heat shock protein family (Hsp40) member C1)
- EML6 (EMAP like 6)
- SLC17A9 (solute carrier family 17 member 9)
- TNFRSF4 (TNF receptor superfamily member 4)
- DERL2 (derlin 2)
- CRELD2 (CRELD disulfide isomerase 2)
- MZB1 (marginal zone B and B1 cell specific protein)
- SPCS2 (signal peptidase complex subunit 2)

Gene set: Mammary-plasma cell
plasma cell from mammary associated with CL_0000786 (Tabula Sapiens)
